# cellular response to copper ion

Organism: Candida tropicalis MYA-3404
Source: Gene Ontology annotations
Aspect: biological process
Evidence codes: IEA electronic annotation

Any process that results in a change in state or activity of a cell (in terms of movement, secretion, enzyme production, gene expression, etc.) as a result of a copper ion stimulus.

Genes annotated directly: acts upstream of or within, IEA (21):
- CRZ2 (Crz2p)
- SEF2 (Sef2p)
- CTRG_04671 (uncharacterized protein)
- HAP2 (Hap2p)
- SUR7 (Sur7p)
- CTRG_05775 (phosphatidylinositol-3-/phosphoinositide 5-phosphatase)
- SKO1 (Sko1p)
- GZF3 (Gzf3p)
- RIM101 (alkaline-responsive transcriptional regulator)
- SFU1 (Sfu1p)
- PHO4 (phosphate-sensing transcription factor)
- CUP2 (Cup2p)
- CTRG_05289 (phosphoinositide 5-phosphatase)
- CPH2 (Cph2p)
- NDT80 (transcription factor)
- ZCF31 (Zcf31p)
- ISW2 (DNA translocase)
- SLK19 (Slk19p)
- HAP31 (Hap31p)
- HAP5 (Hap5p)
- INP51 (phosphoinositide 5-phosphatase)

Identifier: GO:0071280
Synonyms: cellular response to copper
Parent terms: is a response to copper ion; is a cellular response to metal ion
